microRNA set: response to cAMP (GO:0051591)
Species: Rattus norvegicus
Database: miEAA, GO Annotations indirect mature

microRNAs (13):
- rno-miR-29b-3p
- rno-miR-15b-5p
- rno-miR-19b-3p
- rno-miR-103-3p
- rno-miR-107-3p
- rno-miR-378a-3p
- rno-miR-101a-3p
- rno-miR-29a-3p
- rno-miR-98-5p
- rno-miR-1-3p
- rno-miR-21-5p
- rno-miR-34a-5p
- rno-miR-16-5p
